Disease: adrenal cortical adenoma
Species: Homo sapiens
Database: Rat Genome Database disease ontology annotations
Description: An adrenal adenoma that is a benign tumor of the adrenal cortex.
Identifier: DOID:0050891
Synonyms: adrenal cortical adenomas; adrenocortical adenoma; adrenocortical adenomas; Conn's disease; Conn Adenoma; Conn adenomas
Parent terms: is a adrenal adenoma; is a Adrenal Cortex Neoplasms
Evidence codes: EXP inferred from experiment; IAGP association of genotype and phenotype; IEP expression pattern

Genes annotated directly (7):
- CYP11B1 (cytochrome P450 family 11 subfamily B member 1): IEP PMID:12457455
- ATP1A1 (ATPase Na+/K+ transporting subunit alpha 1): IAGP from ClinVar
- CYP11B2 (cytochrome P450 family 11 subfamily B member 2): IEP PMID:12457455
- MEN1 (menin 1): IAGP from ClinVar
- PRKACB (protein kinase cAMP-activated catalytic subunit beta): EXP from CTD PMID:29669941
- PRKACA (protein kinase cAMP-activated catalytic subunit alpha): IAGP PMID:24855271
- ATP2B3 (ATPase plasma membrane Ca2+ transporting 3): IAGP from ClinVar
